# Cyanosis

Organism: Homo sapiens
Source: Comparative Toxicogenomics Database

Marker or mechanism genes (4):
- ADRA2B (adrenoceptor alpha 2B): PMID 20729197
- CYB5R3 (cytochrome b5 reductase 3): PMID 16469290
- HBB (hemoglobin subunit beta): PMID 15929117
- TGFB2 (transforming growth factor beta 2): PMID 9217007

Identifier: MESH:D003490
